# HLH54F

Organism: Drosophila melanogaster
Source: GTRD 18.06
Method: at least one ChIP-seq meta-cluster of the factor in the promoter, -1000 to +100 bp from the transcription start site

Bound genes (1211):
CG31650 CG12096 FucTB dpa Rgl CG1907 brwl RabGGTb Rpn3 CG5953 mars CG14965 trr Uhg4 NaCP60E lncRNA:flam CR15345 CG1785 Cyt-b5 SAK NC2alpha Ugalt pyd pre-mod(mdg4)-Y CG12935
Nelf-A lncRNA:CR44440 Fibp MED6 Ide CG3609 asRNA:CR44892 lncRNA:CR42794 Vps36 CG33169 mdy Rbbp5 CenG1A Sk2 Tina-1 lncRNA:CR31044 Syx4 lncRNA:CR44828 RpL23A Btk eIF3c lncRNA:CR45643 CG10602 kel tank
CG1662 CG2211 l(2)gd1 CG31174 CG33995 MFS10 asRNA:CR43481 Hem CG10555 Brf CG13392 cana snoRNA:Psi28S-2949 RpS10b CG33116 CG5180 ppk29 snoRNA:Me28S-G2173 COX6B CG9641 HtrA2 CG42360 IleRS Kah PNPase
imd CG42240 Tango10 Tgi CkIalpha Oatp30B Coq7 CG15120 COX8 hppy CG10467 SLIRP2 mRpS23 lncRNA:CR43626 Larp7 RpS27 CG5131 CG3104 mRpS10 Caper Cyp6u1 CG11309 betaTub56D alphaTub84B rdgC
milt phr6-4 Pis Eno CG4497 dup lncRNA:CR44895 lolal pre-mod(mdg4)-AE CG5973 Galk RpL17 Doa CG14636 ERp44 RpL24 CG13631 X11L tws CG3625 Cnx99A gish asRNA:CR45908 Dic1 FBgn0028336
mys Mtl yem asRNA:CR44429 Atg2 Fkbp14 asRNA:CR43470 Keap1 CG9662 Setx Nf-YA Nup37 Hr96 Miro CG4820 Spn88Eb betaggt-I Ppcs CG31789 CG5098 lncRNA:CR43130 CG4619 CG31855 asRNA:CR45612 Gorab
snoRNA:Psi28S-2562 RhoGAP71E CG11151 EloB brk RIOK1 Ptpa CG9948 CG2017 Dg Tcs5 Daxx crp mxc eIF4EHP sut1 MRP Ttc19 CHMP2B Deaf1 Mic26-27 Chro CG18661 TAF1C-like wac
tty Mon1 Vps60 par-6 CG15771 nod FBgn0260441 tamo CG4593 CG10274 Tapdelta lncRNA:CR43808 MED16 Ykt6 CG2816 POSH CG9743 PTPMT1 CG33792 eEF1gamma Tsp3A CG32264 CG5535 CG4338 bowl
CG12299 CG8788 CG42724 Hsp26 HmgZ Traf6 CG42837 Hacl step skd Aef1 CG31021 amon cact prage CG3815 CG9776 swa Mtap snoRNA:Me28S-A2113 CG31381 sff Bem46 snoRNA:Psi18S-1295 CG13531
CG13933 Tmem18 GCS2beta goe CG9004 NK7.1 RapGAP1 CG32590 RpS30 Polr2H Abl didum Cnep1r2 Ipk2 CG15141 Sar1 magu mir-275 mthl5 CG13501 pds5 garz CG10375 CG7694 yps
zf30C tou Charon CG12024 pre-mod(mdg4)-W Nup160 14-3-3zeta beta-PheRS CG33332 larp RpL41 RpL8 CG1965 CG12099 Trpm gce CG3420 CG11964 Dci Hmbs Try29F Hrd3 mrt pre-mod(mdg4)-U Atf3
CG2519 Mrm2 Polr2F emb eIF2A ph-p Dp CG7950 FBgn0032361 COX5B CG4294 aralar1 CG7841 CG8036 Bet3 FBgn0259700 Atg8a RpLP0-like CG8249 asRNA:CR43257 snoRNA:Me28S-A774b CG11723 FBgn0259705 Adk2 CG9356
Rab18 AsnRS sgg asRNA:CR44996 CG42381 sbm fy CG32115 VhaM9.7-b Lectin-galC1 ITP Gmppa CG8389 CG5757 CG14762 CG10947 FBgn0050497 Hap40 Cp190 CG8004 ctp lncRNA:CR33218 CG34348 CG8841 Glo1
Lamtor3 RhoGAP19D tzn CG3009 cnn asRNA:CR45281 CG13585 GatA Samuel Srg3 CG32137 r2d2 Tbcd Tailor fray CG8320 Root CG42379 nrv1 CHES-1-like bgcn kibra Pex13 CG44286 Ercc1
asRNA:CR44031 asRNA:CR44390 HP4 CG11695 BCAS2 Rpp14a Syx17 CG1888 lncRNA:CR44966 CG33331 CG5515 Rpp20 gro CG13896 sick lncRNA:CR45321 Cht11 ND-ASHI Pal1 CG1354 Pax Chd1 CG13901 SMC2 Fsn
Nopp140 Alg3 CG3552 lncRNA:CR44619 CG30457 CG15237 CG3437 Tob Mef2 RhoGAP93B alc CG4887 CG8187 Liprin-beta Pex10 CG7668 l(1)G0320 Sema1a CG15387 msi tRNA:Leu-TAA-2-1 FBgn0026370 tun Pih1D1 app
SH3PX1 CG1105 tRNA:Tyr-GTA-1-7 CG1827 CG13390 RpS15Aa Abca3 lncRNA:CR43144 CG12316 Ac78C twz FBgn0266526 CG44001 lncRNA:CR30055 Ranbp21 tRNA:Met-CAT-1-2 lncRNA:CR44867 CG8188 Idh3b SsRbeta psq lncRNA:CR45168 IntS9 Pdss2 barc
CG7148 Rrp40 out sle Usp12-46 Vha13 Nrx-1 Ent2 CG33932 E23 snoRNA:Me18S-A469 asRNA:CR45999 slv Fem-1 CG4927 Pex11ab CG3337 lncRNA:CR44149 CG10077 CG3744 Gs2 RpL35 Pgant3 Kmn2 CG5068
Ciao1 hrg CG45065 Msr-110 CG10898 Boot mir-4981 CAP Rev1 ND-B17 CG10804 Or9a CG11247 Hmu Shc Gpat4 nxf4 asRNA:CR45008 chb fok da CG7386 Kpc2 Abp1 sp3
mRpS2 CG10418 PlexA FBgn0051713 Stt3A Caf1-180 CG5815 CG7071 CG43293 PolD2 CG34231 CG4860 IFT52 corolla snoRNA:Me28S-G3255a Cdc16 EloA betaTub97EF Tusp Acat1 lncRNA:CR31840 CG10383 Vinc CG5335 Karybeta3
dikar Drat Elys CG34150 CG5611 bbx Mnat9 Mer lace twf CG7685 Pde6 AANATL7 Svil snRNA:U1:95Ca RabGGTa Atg9 lncRNA:CR44222 loj CG4686 CG4313 CG7656 CG17129 Atat CG13016
Hat1 Top1 Sbat Rack1 CCHa1-R CIA30 CG30411 Mur2B eRF1 Polr2B Tnpo tRNA:Glu-TTC-1-4 CG16721 Rme-8 mbc sls ball RpS25 sloth2 FBgn0036999 Nup58 Z600 Ype CG45064 sm
Sec61alpha MnM CG32100 CROT CG4743 GlcT CG1142 CG6565 deltaCOP mtd su(r) lncRNA:CR46258 Girdin Ip6k sturkopf CG3165 PolA1 Pbp95 Naa80 aurA dmpd bves lncRNA:CR45444 Nacalpha CG3281
Rbsn-5 lig Reps CG8306 CG8034 Ssl1 EMC6 Sodh2 eIF2Bbeta Mal-A5 Kank P5cr mts DUBAI dnc Rsbp15 pod1 mir-305 snoRNA:Or-CD11c CG42380 pths CG2608 Src64B Rcd4 ntc
SCCRO3 CG14610 CG4707 ASPP Atpalpha 140up Dp1 MFS18 CG6966 CG2921 RpL37-1 CG12877 Kap3 CG1774 alphaCOP MagR ninaG Abi CG1416 Rdh1 CG17977 Srp14 sgll Dpm3 Mapmodulin
Idh3g CG1812 Mad fws Hex-A Hr38 AMPdeam mRpL24 Reg-5 APP-BP1 THG Tim17b1 CG43658 ThrRS GlcAT-S Vha100-2 lncRNA:CR45668 Ire1 CG10802 Cds IntS11 CG12194 Lk6 Cyp310a1 CG11089
CAH3 CG15747 RhoBTB lncRNA:CR44620 Cdk12 CG32856 Snx27 BBIP1 RpS4 CG9399 Patsas asRNA:CR45928 stwl Rtnl1 CG11857 l(2)k09848 Act5C scat Ptpmeg2 spas CG2698 spidey FBgn0265180 CG15390 Rbf2
CG32767 pins CG8135 PIG-F fs(1)h moody Unr CG7744 Coq4 Mkk4 TppII CG32085 spi CG8360 Atet ND-24 Dus2 pre-mod(mdg4)-AD CG3698 CG6550 CG1607 aPKC mtSSB CG8079 CG10413
bigmax Usp30 CG8132 RpS28b CG10747 CG8372 ERR MED27 CG30010 Ino80 tRNA:His-GTG-1-3 RpL30 RpS27A tutl CG18809 eEF5 jar CG13921 RpS15 pre-mod(mdg4)-X CG3632 l(3)05822 CG15784 CG2258 CG3085
CG7632 mir-282 RpL4 asRNA:CR45804 MED4 Helz CG15892 CG4829 Tsp42El wrd chn Elp6 dpr14 CG12093 polo Tpi Phyhd1 fliI msl-1 CG42361 pyx Jwa RpL22 CG7379 CG2246
pre-mod(mdg4)-AB e(y)2 Atg18a wdb CG2003 CG9498 RpS21 Ir60e Cbp20 InR CG11170 MEP-1 CG1635 Pkc98E Best1 rdog Herc4 Slu7 pad svr CG13919 shot Zif muskelin CG31145
CG34126 RnrS P58IPK CG6833 Sur-8 Piezo CG34195 Fbxl4 PIG-U CG10237 puml senju CG7849 anchor Sry-delta dco usp SNRPG pre-mod(mdg4)-E snoRNA:Me28S-A982a Pgm1 CG33695 Setd3 PGRP-LB csw
Faf2 sty CG6928 Dap160 CG10600 Epg5 bchs SkpA PAN3 CG2656 Ns2 Bulli simj Flo2 l(3)psg2 PlexB CG8353 Pdrg1 tRNA:Asp-GTC-1-4 CG17834 Polr2J CG18128 sol hpo melt
CG17982 Grx5 Sfmbt Ubr3 snoRNA:Or-CD11b Gcn5 CG4049 row Nup98-96 Vps33B RhoGEF2 CG10479 ben Ufc1 Golgin97 Tsp42Er frc hdm alien aph-1 MED30 FBgn0001974 Trp1 lncRNA:CR43650 CG18428
orb CG17574 Ndf CG5096 RhoGDI snoRNA:Psi28S-2444 RpL27 CG31808 sea ced-6 CG9727 Reph Rtel1 DCTN6-p27 capu Rad60 CBP rumi Glyp CalpB CG17896 CG14434 Hs3st-A Irbp18 D19B
CG10336 GIIIspla2 snoRNA:Or-aca5 TfIIA-S gb Sans Lipt1 sw mRpL16 CG4586 CG42245 dod CG17646 RpS16 CG2924 lin-52 cm OtopLa cu asRNA:CR46082 DhpD CG1792 px pkaap Sin3A
CG10214 Taf2 Hsp27 Uba2 Seipin CG14645 CG5254 Dus3 CG3032 Atg17 PAPLA1 Muted DIP2 dsd CG10435 RpL11 Aptx Msp300 CG18622 MESR4 pes RpS14b Neb-cGP ush bcd
CG7029 conv CG10628 snoRNA:185 CG8209 D19A mthl1 Tpst msn Sptz DPCoAC elgi Pi3K21B Smg5 PKD tRNA:His-GTG-1-2 CG7099 FBgn0259704 TTLL12 snoRNA:Me28S-A774a snoRNA:Or-CD11a CG10098 Gapdh2 Fhos scrt
Ctl2 CG7737 CG42353 lncRNA:CR43475 GstE13 mrj elm CG1275 Dpp10 asRNA:CR44512 RhoGAP16F Hpf1 snoRNA:Psi18S-1347a RluA-1 Tsp42Eq papi E(z) CG44000 CG17294 mlt shep sds22 htk slgA CG14671
CG4496 lncRNA:CR44810 Toll-7 MICU3 Vha16-5 CG2993 Trmt6 RpL34b CG13887 lncRNA:CR44503 nebu snoRNA:Psi28S-1175a CG4558 faf spn-A CG2004 CG17816 CG17726 Alh chif RpL23 CG12643 mRpL41 CG3847 CG3638
caly snoRNA:Psi28S-1232 CG10338 ckn Mppe elav CG32176 Ubc6 Acn CG15111 Ufd4 Cht7 BubR1 Sdb mRpL34 Fur1 Csl4 RpL7 Fancm CCT8 CG12379 sloth1 Zfrp8 l(3)04053 Cdk4
Adck1 Gprk2 CG4942 Sf3b6 CG33229 cold Sesn dre4 lncRNA:CR42862 IntS6 RpS20 IntS10 Grip71 SF2 CG13097 Pyroxd1 Fbw5 Dsp1 bun CG4572 Mfe2 pbl snoRNA:229 Nubp2 mus301
CG6415 CG33170 lncRNA:CR45010 dlg1 TRAM Polr3H eIF6 CG10165 l(2)37Bb ArgRS-m PIG-M Ip259 CG8892 dpr20 eEF1alpha1 cpo lncRNA:CR45660 CG14968 Su(var)2-HP2 scaRNA:MeU1b-A234 shop CG18549 pre-mod(mdg4)-V vsg asRNA:CR44107
Hsp83 bic Sec61beta CG13018 CG7115 Dpit47 CG3588 CG4911 lncRNA:CR45650 CG5439 Sptr MED15 Art3 CG7747 jagn CG4440 Moe CG2126 CG42260 Nuak Dph1 CG42671 CG30349 ed Tsp42Eg
Herp Rpn5 mRpL4 FBgn0265191 scaRNA:MeU5-C46 CG17778 Prx6a JMJD6 tral Rrp6 CG15118 cmet Pop2 CG14100 Phs asRNA:CR46005 CG46339 pigs CG17271 blw Xe7 RpL18A HPS1 FBgn0259234 Dys
Bap60 sau Rab30 lncRNA:marge CG9921 peng CG4297 Sqor CG46311 tRNA:Tyr-GTA-1-8 CG7218 lili asRNA:CR45108 tsu eIF1 egl Gbs-70E CG13605 fsd RpL28 pippin for CG10286 puc Ing5
Top2 spri Bdp1 Fmo-2 CG7083 Rnp4F ND-MWFE Mau2 CngA Fib ttv pre-mod(mdg4)-C Hmt4-20 mir-8 CG3253 CG31431 FBgn0037010 mRpL23 CG15891 Dlc90F lncRNA:CR43963 Wdr24 Hexo2 MESK2 Sox14
mRpL11 Vha36-1 His2Av aop snoRNA:Psi28S-3327a CG10026 CG7627 CG5916 Elp5 sti CG10147 Lon FBgn0037636 Ripalpha yki Snx21 Acbp1 CG9471 Arglu1 Ufsp1 CG6847 lute CG43295 CG1943 Eogt
MYPT-75D CG8490 bcn92 CG9147 P5CDh1 Ldh ver l(3)L1231 CG7369 CG32448 CG7601
